Factor: ELK4 (ETS transcription factor ELK4) (part 1 of 3)
Species: Homo sapiens
Database: GTRD 20.06
Method: at least one ChIP-seq meta-cluster of the factor in the promoter, -1000 to +100 bp from the transcription start site

Bound genes (6876):
AAAS, AADAT, AAGAB, AAK1, AAMP, AAR2, AATBC, AATF, ABCA10, ABCA15P, ABCA17P, ABCA3, ABCA4, ABCA5, ABCA7, ABCB7, ABCB9, ABCC10, ABCC3, ABCC5, ABCD3, ABCD4, ABCF1, ABCF3, ABCG1,
ABHD11, ABHD13, ABHD14A, ABHD14A-ACY1, ABHD14B, ABHD16A, ABHD18, ABHD2, ABI1, ABI2, ABITRAM, ABL1, ABL2, ABLIM1, ABRAXAS2, ABT1, ABTB2, AC002310.2, AC002310.4, AC004771.4, AC004803.1, AC004895.1, AC004908.2, AC005342.1, AC005523.1,
AC005540.1, AC005696.1, AC005786.2, AC006449.2, AC006449.6, AC007029.1, AC007250.1, AC007881.3, AC007950.2, AC008063.2, AC008403.3, AC008443.4, AC008494.3, AC008572.1, AC008686.1, AC008734.2, AC008735.2, AC008764.6, AC008875.1, AC008945.1, AC009093.2, AC009133.4, AC009163.7, AC009309.1, AC010198.1,
AC010271.2, AC010319.3, AC010327.5, AC010336.2, AC010487.3, AC010504.1, AC010654.1, AC010761.2, AC010761.5, AC010997.5, AC011445.2, AC011455.1, AC012170.3, AC012313.7, AC012313.9, AC012366.1, AC012615.1, AC013394.1, AC013565.3, AC015795.1, AC016027.1, AC016257.1, AC016738.1, AC016773.1, AC016876.3,
AC017083.1, AC018553.2, AC018761.2, AC020910.5, AC020978.4, AC022098.4, AC022201.2, AC022364.1, AC022509.4, AC022916.1, AC024267.6, AC025442.1, AC026191.1, AC027031.2, AC027307.1, AC027644.3, AC027763.2, AC034102.3, AC037486.1, AC067930.1, AC068473.5, AC068724.1, AC068831.6, AC069148.1, AC069185.1,
AC069213.1, AC073508.3, AC073896.4, AC074032.1, AC074044.1, AC074212.1, AC078922.1, AC078929.1, AC079305.1, AC079305.3, AC079447.1, AC083843.2, AC084018.1, AC087239.1, AC087388.1, AC090527.3, AC090607.5, AC091271.1, AC092807.3, AC092944.1, AC093249.2, AC093503.1, AC093512.1, AC093904.1, AC097532.2,
AC099508.1, AC099541.1, AC100778.3, AC100793.2, AC100835.1, AC103740.2, AC103952.1, AC104389.2, AC104506.1, AC104662.2, AC105137.2, AC105935.1, AC106028.2, AC106028.4, AC106754.1, AC106874.1, AC110769.2, AC112220.2, AC114488.3, AC114489.1, AC114956.1, AC114956.3, AC116021.1, AC118553.1, AC118754.2,
AC120024.1, AC120498.9, AC123595.2, AC124276.1, AC125494.1, AC126696.1, AC127002.2, AC132872.1, AC133552.5, AC134682.1, AC135178.4, AC137590.2, AC137630.3, AC137834.2, AC139530.1, AC142472.1, AC145285.3, AC145285.6, AC147067.1, AC211433.2, AC231533.1, AC233992.3, AC245014.1, AC245052.1, AC245140.2,
ACAA1, ACAA2, ACACA, ACAD10, ACAD11, ACADVL, ACAP3, ACBD3, ACBD5, ACCS, ACD, ACER2, ACIN1, ACLY, ACO2, ACOT11, ACOT13, ACOT8, ACOX3, ACP2, ACSL6, ACSS2, ACTB, ACTG1, ACTMAP,
ACTN3, ACTN4, ACTR10, ACTR2, ACTR3, ACTR3C, ACTR6, ACTRT3, ACY1, ACYP1, ACYP2, AD000671.3, ADAM10, ADAM17, ADAMTS7P4, ADAMTSL5, ADAP2, ADAT1, ADAT2, ADAT3, ADCK1, ADCK5, ADGRE2, ADGRE3, ADGRE5,
ADGRF3, ADGRG1, ADGRG3, ADGRL1-AS1, ADIPOR1, ADIPOR2, ADNP, ADNP2, ADO, ADPGK, ADPRHL1, ADPRM, ADPRS, ADRM1, ADSL, ADSS1, ADSS2, AEN, AF111167.1, AFF4, AFG1L, AFG2B, AFG3L2, AFTPH, AGAP2-AS1,
AGBL5, AGGF1, AGL, AGO3, AGPAT1, AGPAT2, AHCTF1, AHCY, AHCYL2, AHSA1, AHSA2P, AIFM1, AIFM2, AIG1, AIM2, AIMP1, AIMP2, AIP, AIRIM, AJUBA, AK2, AK6, AK9, AKAP10, AKAP17A,
AKAP8L, AKIRIN1, AKIRIN2, AKR1A1, AKR1B1, AKT1S1, AKT2, AL008635.1, AL008718.2, AL020996.1, AL020997.2, AL022157.1, AL022313.2, AL022724.2, AL031432.3, AL031665.2, AL034428.1, AL035420.3, AL049780.2, AL080276.2, AL109614.1, AL117332.1, AL118558.3, AL133481.1, AL133551.1,
AL136309.4, AL137856.1, AL138831.1, AL138831.2, AL138885.2, AL139288.1, AL157813.1, AL157888.1, AL158835.2, AL160291.1, AL161640.1, AL161756.1, AL161772.1, AL161937.1, AL162171.1, AL353622.2, AL353708.3, AL354892.1, AL354919.2, AL356488.2, AL357033.3, AL357140.2, AL358472.4, AL358933.1, AL359636.1,
AL359710.1, AL359711.2, AL359878.1, AL360012.1, AL365295.1, AL391069.3, AL392046.1, AL450468.2, AL451085.1, AL512506.1, AL513320.1, AL513323.1, AL589843.1, AL590787.1, AL592295.4, AL596094.1, AL627171.1, AL645608.8, AL691403.2, ALAD, ALCAM, ALDH3B1, ALDH7A1, ALDOA, ALG1,
ALG10, ALG10B, ALG13, ALG14, ALG2, ALG3, ALG5, ALG8, ALG9, ALKBH1, ALKBH2, ALKBH4, ALKBH5, ALKBH6, ALKBH8, ALOX12B, ALPK1, ALYREF, AMACR, AMD1, AMDHD1, AMIGO2, AMN1, AMN1-AS1, ANAPC11,
ANAPC13, ANAPC15, ANAPC2, ANAPC4, ANAPC5, ANAPC7, ANGEL1, ANKEF1, ANKHD1, ANKHD1-DT, ANKHD1-EIF4EBP3, ANKIB1, ANKMY1, ANKRA2, ANKRD11, ANKRD11-AS2, ANKRD12, ANKRD13A, ANKRD13C, ANKRD13C-DT, ANKRD13D, ANKRD16, ANKRD17, ANKRD17-DT, ANKRD23,
ANKRD24, ANKRD31, ANKRD34A, ANKRD37, ANKRD39, ANKRD40, ANKRD42, ANKRD42-DT, ANKRD49, ANKRD54, ANKS3, ANKS6, ANKUB1, ANO6, ANO8, ANP32E, ANTKMT, ANXA11, ANXA2R, ANXA4, AOPEP, AP000769.2, AP000894.4, AP001160.2, AP001160.3,
AP001178.1, AP001267.1, AP001269.4, AP001412.1, AP001432.1, AP001437.1, AP003419.2, AP005329.3, AP005432.1, AP1AR, AP1B1, AP1G1, AP1M1, AP1S2, AP2A1, AP2B1, AP2M1, AP2S1, AP3B1, AP3B2, AP3D1, AP3S1, AP3S2, AP4E1, AP4M1,
AP5M1, AP5Z1, APBA3, APBB2, APBB3, APC, APC2, APEH, APEX1, APEX2, APH1A, APLP2, APMAP, APOM, APOO, APPL2, APRT, APTX, AQR, ARAF, ARAP1, ARB2A, ARCN1, AREL1, ARF3,
ARF4, ARF6, ARFIP1, ARFIP2, ARFRP1, ARG2, ARGLU1, ARHGAP1, ARHGAP11A, ARHGAP11B-DT, ARHGAP19, ARHGAP19-SLIT1, ARHGAP22, ARHGAP26, ARHGAP4, ARHGAP5, ARHGDIA, ARHGDIB, ARHGEF1, ARHGEF11, ARHGEF17, ARHGEF18, ARHGEF2, ARHGEF37, ARHGEF39,
ARHGEF7, ARID1A, ARID1B, ARID2, ARID3B, ARID4A, ARID4B, ARIH1, ARIH2, ARK2N, ARL14EP, ARL15, ARL16, ARL2, ARL2-SNX15, ARL2BP, ARL4A, ARL5B, ARL6, ARL8B, ARMC1, ARMC12, ARMC2, ARMC5, ARMC7,
ARMH3, ARPC1A, ARPC2, ARPC3, ARPC4, ARPC4-TTLL3, ARPC5L, ARPIN, ARPIN-AP3S2, ARPP19, ARRDC1, ARRDC2, ARV1, ASB1, ASB16-AS1, ASB6, ASB8, ASCC2, ASF1B, ASH2L, ASIC1, ASNS, ASPSCR1, ASTE1, ASXL1,
ASXL2, ATAD1, ATAD2, ATAD2B, ATAD3A, ATE1, ATF1, ATF4, ATF6, ATF6-DT, ATF7, ATF7-NPFF, ATG101, ATG12, ATG16L1, ATG3, ATG4A, ATG4B, ATG4C, ATG5, ATG7, ATIC, ATM, ATMIN, ATN1,
ATP11A, ATP11C, ATP13A1, ATP13A3, ATP13A4, ATP23, ATP2B4, ATP2C1, ATP5F1A, ATP5F1B, ATP5F1C, ATP5F1D, ATP5MC2, ATP5ME, ATP5MG, ATP5MJ, ATP5MK, ATP5PB, ATP5PD, ATP5PF, ATP6V0C, ATP6V0D1, ATP6V0D1-DT, ATP6V1A, ATP6V1D,
ATP6V1E1, ATP6V1E2, ATP6V1G1, ATP6V1G2, ATP6V1G2-DDX39B, ATP6V1H, ATP7A, ATP8B1-AS1, ATP8B3, ATPSCKMT, ATR, ATRAID, ATXN1, ATXN2, ATXN2-AS, ATXN2L, ATXN7L3, ATXN7L3-AS1, ATXN7L3B, AUP1, AURKAIP1, AURKB, AVL9, AXDND1, AXL,
AZI2, AZIN1, B2M, B3GALT4, B3GALT6, B3GALT9, B3GAT3, B9D1, BABAM1, BABAM2, BACC1, BACE1, BAG1, BAG3, BAG4, BAG5, BAG6, BAK1, BANF1, BANP, BATF2, BAX, BAZ1B, BAZ2A, BBC3,
BBIP1, BBLN, BBOX1, BBS1, BBS10, BBS4, BCAN-AS2, BCAP29, BCAR3, BCAT2, BCCIP, BCDIN3D, BCKDHA, BCL10, BCL2L1, BCL2L12, BCL2L13, BCL2L2, BCL2L2-PABPN1, BCL7B, BCLAF1, BDP1, BECN1, BEGAIN, BEST3,
BET1, BET1L, BFAR, BHLHE40, BICD2, BIN1, BIN3, BIRC2, BIRC6, BISPR, BIVM, BKGD, BLCAP, BLM, BLOC1S1, BLOC1S2, BLOC1S3, BLOC1S4, BLOC1S5, BLOC1S5-TXNDC5, BLOC1S6, BLTP2, BLTP3A, BLZF1, BMAL1,
BMERB1, BMI1, BMP2K, BMPR1A, BMS1, BMS1P4, BMS1P4-AGAP5, BMX, BNIP1, BNIP2, BNIP3L, BOD1, BOD1L1, BORA, BORCS5, BORCS7, BORCS8, BPGM, BPHL, BRAF, BRAP, BRAT1, BRCA1, BRCA2, BRCC3,
BRD2, BRD9, BRF1, BRF2, BRI3, BRI3BP, BRIP1, BRIX1, BRME1, BRMS1, BRSK1, BRWD1, BRWD3, BSCL2, BST2, BTAF1, BTBD1, BTD, BTF3, BTF3L4, BTG1, BTG3, BTK, BTN3A2, BTNL12P,
BTRC, BUB3, BUD13, BUD13-DT, BUD31, BZW1, BZW2, C10orf143, C10orf88, C10orf88B, C11orf24, C11orf58, C11orf65, C11orf98, C12orf43, C12orf57, C12orf60, C12orf76, C14orf119, C15orf40, C16orf46, C16orf86, C17orf100, C17orf75, C18orf32,
C19orf25, C19orf33, C19orf38, C19orf44, C19orf47, C19orf48P, C19orf53, C1D, C1GALT1, C1orf122, C1orf216, C1orf220, C1orf52, C1orf74, C1QBP, C1QTNF6, C1RL, C1RL-AS1, C21orf91, C22orf23, C22orf39, C22orf46P, C2CD2L, C2CD3, C2orf15,
C2orf42, C2orf68, C2orf76, C2orf92, C3orf38, C4orf33, C5orf15, C5orf22, C5orf34, C5orf63, C6orf120, C6orf52, C6orf62, C6orf89, C7orf25, C8G, C8orf33, C8orf74, C8orf76, C8orf82, C9orf163, C9orf40, C9orf72, C9orf78, CA13,
CA5BP1, CACNB3, CACTIN, CACYBP, CAGE1, CALM1, CALM2, CALM3, CALR3, CALU, CAMK2N2, CAMKMT, CANT1, CAP1, CAP1P2, CAP2, CAPN10, CAPN15, CAPN2, CAPNS1, CAPRIN1, CAPRIN2, CAPS2, CAPZA1, CAPZA2,
CAPZB, CARD10, CARD8, CARF, CARS1, CARS2, CASC11, CASC2, CASK, CASKIN2, CASP4, CASP8, CASP9, CAST, CATSPER1, CATSPERD, CATSPERG, CBFB, CBLL1, CBLL1-AS1, CBR1, CBR4, CBX3, CBX4, CBX5,
CBX8, CC2D1A, CC2D2B, CCAR1, CCAR2, CCDC102B, CCDC107, CCDC121, CCDC125, CCDC126, CCDC134, CCDC137, CCDC14, CCDC150, CCDC157, CCDC171, CCDC174, CCDC22, CCDC25, CCDC28A, CCDC28A-AS1, CCDC30, CCDC34, CCDC38, CCDC40,
CCDC47, CCDC51, CCDC57, CCDC59, CCDC61, CCDC7, CCDC71, CCDC77, CCDC82, CCDC88A, CCDC88B, CCDC9, CCDC91, CCDC97, CCM2, CCNA2, CCNB1, CCNB1IP1, CCNB2, CCNB3, CCNC, CCNDBP1, CCNE1, CCNG2, CCNH,
CCNK, CCNL1, CCNL2, CCNQ, CCNT1, CCNT2, CCP110, CCPG1, CCR2, CCR4, CCS, CCT2, CCT3, CCT4, CCT5, CCT6A, CCT6B, CCT6P1, CCT7, CCT8, CCZ1, CCZ1P1, CD101-AS1, CD163L1, CD164,
CD2BP2, CD320, CD37, CD44, CD44-DT, CD46, CD55, CD59, CD68, CDC123, CDC14B, CDC20, CDC20-DT, CDC27, CDC37, CDC37L1, CDC37L1-DT, CDC42, CDC42EP4, CDC42SE1, CDC45, CDC50A, CDC6, CDC73, CDCA3,
CDCA4, CDCA5, CDCA7L, CDCA8, CDCP2, CDH13-AS2, CDK10, CDK11A, CDK11B, CDK12, CDK13, CDK16, CDK17, CDK19, CDK2, CDK20, CDK2AP2, CDK4, CDK5, CDK5RAP1, CDK5RAP2, CDK5RAP3, CDK7, CDK9, CDKAL1,
CDKL3, CDKN2A, CDKN2AIP, CDKN2D, CDNF, CEACAM19, CEBPZ, CEBPZOS, CELF1, CENPA, CENPC, CENPK, CENPL, CENPN, CENPO, CENPP, CENPQ, CENPT, CENPX, CEP104, CEP120, CEP126, CEP128, CEP135, CEP162,
CEP164, CEP170, CEP170B, CEP20, CEP250, CEP290, CEP350, CEP41, CEP44, CEP55, CEP57, CEP63, CEP72, CEP76, CEP89, CEP95, CEP97, CEPT1, CERS5, CERT1, CES2, CFAP119, CFAP20, CFAP210, CFAP251,
CFAP263, CFAP298, CFAP298-TCP10L, CFAP36, CFAP410, CFAP418, CFAP43, CFAP52, CFAP57, CFAP61, CFAP68, CFAP96, CFB, CFDP1, CFL1, CFL1P1, CFLAR, CGGBP1, CHAC1, CHAMP1, CHCHD2, CHCHD3, CHCHD4, CHCHD5, CHCT1,
CHD1, CHD1L, CHD2, CHD8, CHD9, CHEK2, CHERP, CHFR, CHILL1, CHKA, CHKB, CHKB-DT, CHLSN, CHM, CHML, CHMP1A, CHMP1B, CHMP2A, CHMP3, CHMP4A, CHMP4B, CHMP4C, CHMP5, CHMP7, CHORDC1,
CHP1, CHPF, CHPF2, CHRNB1, CHST12, CHUK, CIAO1, CIAO2A, CIAO2B, CIAO3, CIAPIN1, CIB2, CIC, CIDECP1, CIMIP5, CINP, CIP2A, CIPC, CIRBP, CIRBP-AS1, CIRSR, CISD2, CISTR, CIZ1, CKMT2-AS1,
CKS1B, CKS2, CLASP1, CLASRP, CLBA1, CLCC1, CLCN6, CLDN12, CLDN18, CLDN23, CLDN6, CLDND2, CLEC16A, CLEC3B, CLHC1, CLINT1, CLIP1, CLK2, CLK3, CLMP, CLN3, CLN5, CLNS1A, CLP1, CLPB,
CLPP, CLPTM1, CLPTM1L, CLPX, CLTA, CLTC, CLUH, CMC1, CMC2, CMTR2, CNBD2, CNDP2, CNIH3, CNIH4, CNNM3, CNOT10, CNOT12, CNOT2, CNOT8, CNPPD1, CNST, CNTN2, CNTRL, CNTROB, COA1,
COA4, COA5, COA6, COA6-AS1, COA8, COASY, COG1, COG2, COG3, COG4, COG6, COG7, COG8, COL7A1, COLGALT1, COMMD1, COMMD10, COMMD2, COMMD4, COMMD5, COMMD6, COMMD8, COMMD9, COMTD1, COP1,
COPA, COPB1, COPB2, COPB2-DT, COPE, COPG1, COPS2, COPS3, COPS4, COPS5, COPS7A, COPS7B, COPS8, COPS8-DT, COPS9, COPZ1, COQ10A, COQ10B, COQ3, COQ4, COQ5, COQ6, COQ7, COQ7-DT, COQ8A,
COQ8B, COQ9, CORO1C, CORO7, COX10, COX10-DT, COX14, COX16, COX17, COX20, COX4I1, COX5B, COX6A1, COX6B1, COX7A2, COX7A2L, COX7B, COX7C, COX8A, COXFA4, CPAP, CPB2-AS1, CPD, CPEB3, CPEB4,
CPLANE2, CPNE1, CPSF1, CPSF3, CPSF4, CPSF7, CPT2, CRACDL, CRACR2B, CRADD, CREB1, CREB3, CREB3L4, CREBL2, CREBRF, CREBZF, CRELD1, CREM, CRIPT, CRK, CRLF3, CRNKL1, CROCCP2, CRTC2, CRTC3-AS1,
CSAD, CSF2RA, CSGALNACT2, CSGALNACT2-DT, CSKMT, CSNK1A1, CSNK1E, CSNK1G1, CSNK1G2, CSNK1G3, CSNK2A1, CSNK2B, CSPP1, CSRNP2, CSTF2, CSTF2T, CSTF3, CSTF3-DT, CSTPP1, CT83, CTBP2, CTCF, CTDNEP1, CTDP1, CTDSP1,
CTNNBIP1, CTNS, CTR9, CTSA, CTSB, CTSC, CTTN, CTTNBP2NL, CTU1, CTXN2, CUL2, CUL4A, CUL5, CUL7, CUTA, CUX1, CWC15, CWC22, CWC25, CWC27, CWF19L1, CWF19L2, CXCL8, CXorf38, CYB561,
CYB561A3, CYB561D1, CYB561D2, CYB5B, CYB5D2, CYB5R4, CYBA, CYBC1, CYCS, CYP11A1, CYP1A1, CYP20A1, CYP26B1, CYP2S1, CYP46A1, CYP4V2, CYREN, CYRIB, CYSRT1, CYSTM1, CYTH2, CZIB, CZIB-DT, DAB1, DAD1,
DAGLB, DALRD3, DAP3, DAPK3, DARS2, DAXX, DAZAP2, DBF4, DBI, DBNL, DBP, DBR1, DBT, DCAF1, DCAF11, DCAF12, DCAF13, DCAF15, DCAF16, DCAF6, DCAKD, DCDC1, DCK, DCLK1, DCLRE1C,
DCP1A, DCP1B, DCP2, DCPH1, DCTN1, DCTN3, DCTN4, DCTN5, DCTN6, DCTN6-DT, DCTPP1, DCUN1D3, DCUN1D5, DDA1, DDB1, DDHD1, DDIAS, DDIT3, DDIT4, DDIT4-AS1, DDOST, DDX1, DDX11, DDX11-AS1, DDX18,
DDX19A, DDX19A-DT, DDX19B, DDX21, DDX24, DDX27, DDX31, DDX39A, DDX39B, DDX39B-AS1, DDX3X, DDX41, DDX42, DDX46, DDX47, DDX49, DDX5, DDX50, DDX55, DDX56, DDX59, DDX60L, DECR1, DEDD, DELE1,
DENND10, DENND4A, DENND6A, DENND6A-DT, DENR, DEPDC1B, DEPDC5, DEPP1, DERL1, DERL2, DESI2, DET1, DFFB, DGKA, DGKH, DGUOK, DHDDS, DHFR, DHFR2, DHODH, DHPS, DHRS7B, DHTKD1, DHX15, DHX16,
DHX30, DHX32, DHX33, DHX34, DHX36, DHX37, DHX38, DHX57, DHX8, DIABLO, DIAPH1, DIAPH3, DICER1, DIDO1, DIO2, DIP2B, DIP2C, DIPK2A, DIS3, DIS3L, DIS3L2, DLG1, DLG4, DLGAP1-AS6, DLGAP5,
DLL1, DLST, DLX4, DMAC2, DMAC2L, DMAP1, DMKN, DMTF1, DMTF1-AS1, DMWD, DNAAF10, DNAAF19, DNAAF4, DNAAF4-CCPG1, DNAAF5, DNAAF8, DNAH2, DNAI1, DNAI4, DNAI7, DNAJA1, DNAJA3, DNAJB11, DNAJB12, DNAJB14,
DNAJB4, DNAJB9, DNAJC1, DNAJC12, DNAJC14, DNAJC16, DNAJC17, DNAJC19, DNAJC2, DNAJC24, DNAJC25, DNAJC25-GNG10, DNAJC28, DNAJC7, DNAJC9, DNAJC9-AS1, DNAL1, DNASE1, DNHD1, DNLZ, DNM1, DNM2, DNMT1, DNPH1, DNTTIP1,
DNTTIP2, DOCK4, DOCK5, DOLK, DOP1A, DORIP1, DPAGT1, DPCD, DPH2, DPH3, DPH6, DPH6-DT, DPH7, DPM1, DPM2, DPM3, DPP3, DPP8, DPP9, DPY19L1, DPY19L3, DPY19L3-DT, DPY19L4, DPYSL3, DR1,
DRAM2, DRC4, DRC9, DRG2, DROSHA, DSCC1, DST, DSTYK, DTD1, DTL, DTNB, DTWD1, DTYMK, DUS1L, DUS2, DUS3L, DUSP10, DUSP11, DUSP12, DUSP2, DUSP5, DUSP6, DUT, DVL2, DXO,
DYNC1I2, DYNC2I2, DYNC2LI1, DYNLL1, DYNLT2, DYNLT2B, DYRK1A, DZANK1, DZIP3, E2F4, E2F7, E4F1, EAF1, EAPP, EARS2, EBNA1BP2, ECD, ECE2, ECH1, ECHDC1, ECHDC2, ECI1, ECI2-DT, ECM1, ECT2,
EDC3, EDC4, EDEM2, EDRF1, EDRF1-DT, EEA1, EED, EEF1A1P23, EEF1AKMT2, EEF1B2, EEF1E1, EEF2, EEF2K, EEFSEC, EEIG2, EEPD1, EFCAB14, EFCAB6, EFCAB6-DT, EFCAB7, EFHB, EFHC1, EFL1, EFTUD2, EGR1,
EGR2, EGR4, EHBP1L1, EHD1, EHD4, EHHADH, EID1, EIF1, EIF1AD, EIF1B, EIF2A, EIF2AK1, EIF2AK3, EIF2AK3-DT, EIF2AK4, EIF2B1, EIF2B2, EIF2B4, EIF2B5, EIF2D, EIF2S1, EIF2S2, EIF2S3, EIF3A, EIF3B,
EIF3D, EIF3E, EIF3F, EIF3G, EIF3H, EIF3I, EIF3J, EIF3J-DT, EIF3L, EIF3M, EIF4A1, EIF4A2, EIF4B, EIF4E2, EIF4EBP2, EIF4ENIF1, EIF4G1, EIF4G2, EIF4G3, EIF5, EIF5A, EIF5A2, EIF5B, EIF6, EIPR1,
ELAC1, ELAC2, ELAVL1, ELF2, ELF3, ELFN1-AS1, ELK1, ELK4, ELL, ELMOD2, ELMOD3, ELOC, ELOF1, ELP1, ELP2, ELP3, ELP5, ELP6, EMC1-AS1, EMC10, EMC3, EMC4, EMC7, EMC8, EMC9,
EME1, EME2, EMG1, EMG1-1, EML2, EML4, ENDOV, ENKD1, ENKUR, ENO1, ENO1-AS1, ENO3, ENOX2, ENPP3, ENSG00000064489, ENSG00000100101, ENSG00000111671, ENSG00000111780, ENSG00000111850, ENSG00000116957, ENSG00000119812, ENSG00000120341, ENSG00000124224, ENSG00000130703, ENSG00000140650,
ENSG00000145391, ENSG00000148362, ENSG00000151327, ENSG00000158169, ENSG00000159239, ENSG00000163156, ENSG00000166272, ENSG00000166848, ENSG00000167807, ENSG00000169093, ENSG00000170919, ENSG00000171570, ENSG00000174840, ENSG00000176700, ENSG00000180071, ENSG00000180385, ENSG00000181135, ENSG00000181222, ENSG00000185168, ENSG00000186301, ENSG00000186448, ENSG00000186854, ENSG00000188002, ENSG00000188185, ENSG00000188223,
ENSG00000196295, ENSG00000196741, ENSG00000197099, ENSG00000197182, ENSG00000197912, ENSG00000200084, ENSG00000203321, ENSG00000203441, ENSG00000203497, ENSG00000204055, ENSG00000204860, ENSG00000205464, ENSG00000205794, ENSG00000206120, ENSG00000206828, ENSG00000213160, ENSG00000214347, ENSG00000214646, ENSG00000214659, ENSG00000214826, ENSG00000214999, ENSG00000215067, ENSG00000215154, ENSG00000215447, ENSG00000215838,
ENSG00000217801, ENSG00000221990, ENSG00000223473, ENSG00000223478, ENSG00000223508, ENSG00000223546, ENSG00000223653, ENSG00000223725, ENSG00000223734, ENSG00000223745, ENSG00000223899, ENSG00000224043, ENSG00000224157, ENSG00000224358, ENSG00000224467, ENSG00000224505, ENSG00000224897, ENSG00000224988, ENSG00000225506, ENSG00000225513, ENSG00000225760, ENSG00000225969, ENSG00000225975, ENSG00000226200, ENSG00000226314,
ENSG00000226853, ENSG00000226864, ENSG00000226944, ENSG00000227492, ENSG00000227540, ENSG00000227775, ENSG00000227907, ENSG00000227938, ENSG00000227946, ENSG00000227953, ENSG00000228043, ENSG00000228144, ENSG00000228201, ENSG00000228265, ENSG00000228274, ENSG00000228293, ENSG00000228323, ENSG00000228393, ENSG00000228432, ENSG00000228737, ENSG00000228933, ENSG00000229388, ENSG00000229539, ENSG00000230021, ENSG00000230061,
ENSG00000230185, ENSG00000230438, ENSG00000230530, ENSG00000231304, ENSG00000231566, ENSG00000231770, ENSG00000232022, ENSG00000232098, ENSG00000232104, ENSG00000232298, ENSG00000233058, ENSG00000233352, ENSG00000233396, ENSG00000233509, ENSG00000233720, ENSG00000233797, ENSG00000233825, ENSG00000234350, ENSG00000234535, ENSG00000234678, ENSG00000235042, ENSG00000235058, ENSG00000235214, ENSG00000235354, ENSG00000235497,
ENSG00000235790, ENSG00000235944, ENSG00000236021, ENSG00000236153, ENSG00000236269, ENSG00000236677, ENSG00000236751, ENSG00000236807, ENSG00000237298, ENSG00000238045, ENSG00000239969, ENSG00000240063, ENSG00000240790, ENSG00000240875, ENSG00000241146, ENSG00000241456, ENSG00000242073, ENSG00000242337, ENSG00000243501, ENSG00000244513, ENSG00000245059, ENSG00000245750, ENSG00000245904, ENSG00000245910, ENSG00000246263,
ENSG00000246560, ENSG00000246889, ENSG00000247199, ENSG00000247324, ENSG00000247735, ENSG00000247844, ENSG00000248101, ENSG00000248503, ENSG00000248861, ENSG00000248884, ENSG00000249334, ENSG00000249572, ENSG00000249673, ENSG00000249740, ENSG00000249898, ENSG00000250222, ENSG00000250299, ENSG00000250629, ENSG00000250938, ENSG00000251003, ENSG00000251131, ENSG00000251161, ENSG00000251298, ENSG00000251445, ENSG00000252139,
ENSG00000252211, ENSG00000252284, ENSG00000253258, ENSG00000253320, ENSG00000253552, ENSG00000253603, ENSG00000253666, ENSG00000253720, ENSG00000253819, ENSG00000253899, ENSG00000254275, ENSG00000254635, ENSG00000254678, ENSG00000254692, ENSG00000254699, ENSG00000254712, ENSG00000254732, ENSG00000254762, ENSG00000254791, ENSG00000254860, ENSG00000254929, ENSG00000255045, ENSG00000255073, ENSG00000255104, ENSG00000255139,
ENSG00000255236, ENSG00000255254, ENSG00000255292, ENSG00000255400, ENSG00000255432, ENSG00000255439, ENSG00000255507, ENSG00000255508, ENSG00000255517, ENSG00000255568, ENSG00000255835, ENSG00000255966, ENSG00000255992, ENSG00000256028, ENSG00000256100, ENSG00000256206, ENSG00000256500, ENSG00000256566, ENSG00000256591, ENSG00000256594, ENSG00000256632, ENSG00000256861, ENSG00000256950, ENSG00000256966, ENSG00000257052,
ENSG00000257221, ENSG00000257252, ENSG00000257379, ENSG00000257489, ENSG00000257512, ENSG00000257800, ENSG00000257878, ENSG00000258017, ENSG00000258101, ENSG00000258168, ENSG00000258311, ENSG00000258325, ENSG00000258384, ENSG00000258404, ENSG00000258457, ENSG00000258503, ENSG00000258539, ENSG00000258620, ENSG00000258633, ENSG00000258653, ENSG00000258658, ENSG00000258674, ENSG00000258704, ENSG00000258790, ENSG00000258924,
ENSG00000258957, ENSG00000259066, ENSG00000259080, ENSG00000259132, ENSG00000259164, ENSG00000259235, ENSG00000259238, ENSG00000259242, ENSG00000259467, ENSG00000259522, ENSG00000259544, ENSG00000259687, ENSG00000259784, ENSG00000259826, ENSG00000259943, ENSG00000260018, ENSG00000260101, ENSG00000260170, ENSG00000260213, ENSG00000260219, ENSG00000260233, ENSG00000260274, ENSG00000260285, ENSG00000260498, ENSG00000260537,
ENSG00000260608, ENSG00000260657, ENSG00000260729, ENSG00000260735, ENSG00000260778, ENSG00000260806, ENSG00000260927, ENSG00000261029, ENSG00000261067, ENSG00000261071, ENSG00000261215, ENSG00000261242, ENSG00000261717, ENSG00000261832, ENSG00000261886, ENSG00000262001, ENSG00000262099, ENSG00000262304, ENSG00000262583, ENSG00000262633, ENSG00000262660, ENSG00000262728, ENSG00000262879, ENSG00000263020, ENSG00000263212
